# negative regulation of leukocyte proliferation (GO:0070664)

Organism: Mus musculus
Source: miEAA, GO Annotations indirect mature

microRNAs (9):
- mmu-miR-127-3p
- mmu-miR-205-5p
- mmu-miR-26a-5p
- mmu-miR-3084-3p
- mmu-miR-34a-5p
- mmu-miR-34b-5p
- mmu-miR-34c-5p
- mmu-miR-712-5p
- mmu-miR-9-5p
